# pteridine-containing compound biosynthetic process

Organism: Mus musculus
Source: Gene Ontology annotations
Aspect: biological process
Evidence codes: IEA electronic annotation; ISO sequence orthology

The chemical reactions and pathways resulting in the formation of any compound containing pteridine (pyrazino(2,3-dipyrimidine)), e.g. pteroic acid, xanthopterin and folic acid.

Genes annotated directly (1):
- Gch1 (GTP cyclohydrolase 1): involved in, IEA; ISO

Further genes annotated to more specific terms (24):
Aldh1l1, Folr1, Shmt2, Slc46a1, Mthfd2, Dmgdh, Mthfr, Mthfs, Spr, Pcbd1, Fpgs, Mthfd1l, Pts, Tyms, Pcbd2, Mthfsl, Dhfr, Atic, Sardh, Mthfd2l, Qdpr, Ftcd, Shmt1, Mthfd1

Identifier: GO:0042559
Synonyms: pteridine and derivative biosynthesis; pteridine and derivative biosynthetic process; pteridine-containing compound anabolism; pteridine-containing compound biosynthesis; pteridine-containing compound formation; pteridine-containing compound synthesis
Parent terms: is a biosynthetic process; is a pteridine-containing compound metabolic process
Child terms with annotated genes: tetrahydrobiopterin biosynthetic process (7); folic acid-containing compound biosynthetic process (20)
